Organism: Mus musculus
Source: Gene Ontology annotations
Aspect: biological process
Evidence codes: IEA electronic annotation; IMP mutant phenotype; ISO sequence orthology

Genes annotated directly (6):
- Cyp1a1 (cytochrome P450, family 1, subfamily a, polypeptide 1): involved in, IEA
- Sod3 (superoxide dismutase 3, extracellular): involved in, IMP PMID:12933702; IEA; ISO
- Tlr6 (toll-like receptor 6): involved in, ISO; IEA
- Tlr2 (toll-like receptor 2): involved in, ISO
- Cps1 (carbamoyl-phosphate synthetase 1): involved in, IEA; ISO
- Ppara (peroxisome proliferator activated receptor alpha): involved in, IEA

Further genes annotated to more specific terms (17):
Rora, Nos1, Slc7a2, Mtarc2, Slc7a6, Cygb, Mtarc1, P2rx4, Hsp90aa1, Cyb5r3, Spr, Cyb5b, Ddah1, Cyp1b1, Nos2, Por, Nos3

GO term: nitric oxide metabolic process
The chemical reactions and pathways involving nitric oxide, nitrogen monoxide (NO), a colorless gas only slightly soluble in water.
Identifier: GO:0046209
Synonyms: nitric oxide metabolism
Parent terms: is a reactive nitrogen species metabolic process
Child terms with annotated genes: nitric oxide biosynthetic process (16); nitric oxide catabolic process (2)
